cervical ganglion
Homo sapiens, Harmonizome dataset TISSUES Text-mining Tissue Protein Expression Evidence Scores

Any of three sympathetic ganglia on each side of the neck. (BRENDA Tissue and Enzyme Source Ontology, BTO_0000113)

Set type: tissue
Association: protein-tissue associations from automated text-mining of biomedical literature
Measurement: association by text-mining

Genes (188):
TH, NGF, NPY, DBH, TAC1, VIP, ACHE, CALCA, GAL, CHRNA4, CHAT, NPS, KCNQ2, STMN2, BCHE, PNMT, PCDHA7, ADCYAP1, KCNQ3, AANAT, SCGN, TTLL7, SYP, SST, MARCHF7,
ATP6V1F, VAPA, GLTP, GRM2, PDYN, UNC13A, KNG1, KCNK4, ARTN, PLPP6, SLC18A3, CNTF, GDNF, NTF3, DDC, TACR1, CNRIP1, SLC6A2, CACNA1B, NGFR, ATF3, MOB4, STRN4, GRM4, GNB5,
HOMER2, SUCLG2, RIMS1, MRGPRX1, KCNB2, PENK, GAP43, P2RX2, GNAQ, NRTN, PCGF1, NAALADL1, SCAMP2, GRM1, SYBU, HTR3A, MBOAT7, CNR1, CAMK2N2, P2RX3, CALM3, CALM2, TUBA1A, CALM1, SCG2,
SLC30A7, KCNK10, DAG1, DECR1, SV2A, HOMER1, SNPH, PPY, CALB2, DLGAP1, GNAT1, RESP18, SYT1, AKAP7, FOS, CALB1, KIFAP3, GDF5, SV2C, GNAT2, KCNK2, EHMT1, UBQLN1, ELP1, BDNF,
GCG, RPIA, MYO1B, ADCY2, CCK, KCNJ5, SYN1, TEN1, PSD, GABBR1, MAP2, TRIM15, TRIM10, JUN, PAM16, GNAZ, INSRR, IL1RAP, GRM7, TRIM26, STRN, GRM5, PAM, TTL, BNIP2,
BSN, HTR5A, DMD, SNAPIN, GNAS, SV2B, GRM6, AGPS, CBS, KCNK18, ASMT, RET, KIF1A, NCK1, NTS, SERPINA4, MAOA, HBG2, SLC7A4, SHANK2, ADRA1B, PTGDS, MYO5A, MYLK, SCN9A,
MAOB, SYT7, SLC30A3, IFT122, VIPR2, PGRMC2, GNA15, PTPRG, COMT, GNA11, GGN, CADM1, TRIM47, NTF4, SPON1, CAV2, MAPK8, ART3, TRPM8, ANKRD1, NAPA, CARTPT, ITPR3, BORA, SHANK3,
NCBP1, TMEM245, EDA, TRPC7, MYCN, SYT2, SRGN, NPPA, TSPO, GSTA2, GSTA1, KCNQ5, VEZF1
